Transcription factor: TGIF1 (TGFB induced factor homeobox 1)
Species: Homo sapiens
Database: ChEA3 tissue library, prostate
Content: genes co-expressed with the factor in samples of this tissue

Co-expressed genes (300):
NFIL3, TNFAIP3, NFE2L2, ETS2, PELI1, KLF6, TIPARP, CLCF1, NFKBIA, ZSWIM6, SMAD3, BHLHE40, KLF4, LGALS3, PITPNC1, B3GNT5, FHL2, GAREM1, ETV6, SAT1, C3orf52, PNRC1, PLAUR, IFNGR2, KLF5,
BACE2, IL7, TPM4, PSTPIP2, TACSTD2, SYNJ2, NFKBIZ, ELK3, CEACAM1, SNX9, DST, NCOA7, KLF10, GADD45B, EMP1, N4BP1, CD55, PRDM1, ADAMTS9, LURAP1L, MTUS1, ELF1, LMO7, CREB5, TM4SF1,
ATF3, ANXA1, GPRC5A, NTN4, IER3, FOXQ1, FGD6, ARHGAP21, SERTAD2, PPP1R15A, RCAN1, RPS2P44, HIVEP2, ARAP2, FMNL2, CLDN1, KLF3, ITGA2, BIRC3, SH3RF2, NPAS2, BACH2, SWAP70, ZFP36L1, FLRT3,
LHFPL2, SIK3, FRMD4B, GRAMD2B, SIAH1, CYLD, DUSP5, OTUD4, ITPKC, MYO5B, TNFRSF21, MACC1, CASP4, SQOR, AMPD3, TRAF1, EDN1, BACH1, MPZL2, PPP4R4, SGPP2, MAP3K8, CCL2, CD40, LPAR6,
ITGB8, PDE4B, PLAGL1, IRAK2, ETS1, CD44, LYST, SH3BP4, PHLDB2, VMP1, IRF1, IFNGR1, RNF217, ACVR1, BCL3, ZSWIM4, SPRED2, PMAIP1, RUNX1, NFKB1, NAMPT, CLIP4, UGCG, HIVEP1, TAB2,
USP53, RGCC, MALL, HBEGF, FOXO1, CLIC6, ADGRF1, PTGS2, STK24, KLF7, ANKRD36C, NDEL1, RELB, ARSJ, SOD2, NHS, PLSCR1, ZNF655, EGR1, SLC20A2, IL13RA2, CD59, FBXO34, SACK1B, TRAF3IP2,
ZC3H12C, CXCL8, SMCO2, NR1D1, AKIRIN2, ADM, GCNT3, IL1RN, NAV2, INPP1, AKR1C1, RAP1B, IRF2, KDM7A, RARRES1, TCP11L2, NDUFS5P1, LYN, SERPINB8, RND3, HRH1, NIPBL, STAT5A, CDC50B, LRRC4,
LRRC1, AC016549.1, FAM110C, FOSL2, KRTAP3-1, ATXN7, TMEM165, WWC2, PTPRE, PIM1, CEMIP2, PTPRK, PDLIM4, KDSR, PLIN2, SOCS2, ANXA3, RGS17P1, SESTD1, KPNA7, SERPINB3, CEBPD, IL4R, ALDH1A3, DAPP1,
MMP7, RASAL2, ANKLE2, ARHGAP26, CTC-287O8.1, FAS, AHR, RASSF9, RP11-640B6.1, EZR, GPCPD1, CHST15, RBMS1, MET, TPBG, MXD1, CCNYL1, SERPINB1, BMP2, PHLDA1, PDE8A, MYO1B, NCOA3, CDKN2B, GCLM,
ARL14, LCN2, GSDMC, PLEKHA1, TSPAN3, ENTPD7, IL20, MAPK6P3, SPRY2, GAPDHP49, CXCL1, BTG3, MORC3, GABRP, NEURL3, WFDC2, MAST4, RNF144B, SLK, PISD, RASA2, WEE1, ATP5MFP6, SGMS2, YBX3,
MAP4K5, GADD45A, STOM, MYOF, SDR42E1, TSC22D2, PGM2L1, OR2A3P, SPART, TEAD1, MYZAP, PTPN12, RP11-745A24.1, DNAJB6, EID3, BCL6, RP11-385D13.1, GABRE, ARID3B, AIG1P1, MAML2, DRAM1, ADAD1P2, CEACAM6, DUOXA1,
ERAP1, GPR87, RP11-689E3.2, RDH10, PARD3, YWHAQP6, C11orf91, RPL36AP33, ZFP36, VGLL1, EGR4, ICAM1, STK17A, HMOX1, ABI1, GRHL1, SLFN5, ERRFI1, CHD7, ABHD17C, PPARD, FBXO32, BRWD3, RUNX2, PIGA
